Organism: Danio rerio
Source: Gene Ontology annotations
Aspect: molecular function
Evidence codes: IEA electronic annotation

Genes annotated directly (1):
- fasn (fatty acid synthase): enables, IEA

GO term: (3R)-hydroxyacyl-[acyl-carrier-protein] dehydratase activity
Catalysis of the reaction: a (3R)-hydroxyacyl-[acyl-carrier-protein] = a (2E)-enoyl-[acyl-carrier-protein] + H2O.
Identifier: GO:0019171
Synonyms: 3-hydroxyacyl-[acyl-carrier protein] dehydratase activity; 3-hydroxyacyl-ACP dehydratase activity
Parent terms: is a hydro-lyase activity
